Organism: Candida albicans SC5314
Source: Candida Genome Database phenotype annotations (part 1 of 2)
Aspect: observable

Genes whose perturbation gives this phenotype (268):
- SLA1: null, heterozygous diploid, competitive growth, YPD medium PMID:20949076
- ERG6: null, heterozygous diploid, competitive growth, YPD medium PMID:20949076; null, heterozygous diploid, competitive growth, YNB medium PMID:20949076
- CAALFM_CR00230WA: null, heterozygous diploid, competitive growth, YPD medium PMID:20949076
- CAALFM_C306970WA: null, heterozygous diploid, competitive growth, SLAD medium PMID:20949076
- RTT106: null, heterozygous diploid, competitive growth, SLAD medium PMID:20949076
- TAR1: null, heterozygous diploid, competitive growth, SLAD medium PMID:20949076
- EFT2: null, heterozygous diploid, competitive growth, YNB medium PMID:20949076; null, heterozygous diploid, competitive growth, SLAD medium PMID:20949076
- FAT1: null, heterozygous diploid, competitive growth, YNB medium PMID:20949076
- CAALFM_C504470CA: null, heterozygous diploid, competitive growth, SC medium PMID:20949076; null, heterozygous diploid, competitive growth, YPD medium PMID:20949076
- ARO1: null, heterozygous diploid, competitive growth, YPD medium PMID:20949076
- CAALFM_C106890CA: null, heterozygous diploid, competitive growth, YPD medium PMID:20949076; null, heterozygous diploid, competitive growth, SLAD medium PMID:20949076
- CAALFM_CR00870CA (palmitoyltransferase): null, heterozygous diploid, competitive growth, SC medium PMID:20949076
- SMX4: null, heterozygous diploid, competitive growth, SLAD medium PMID:20949076; null, heterozygous diploid, competitive growth, SC medium PMID:20949076; null, heterozygous diploid, competitive growth, YPD medium PMID:20949076; 1 more
- SEC14: null, heterozygous diploid, competitive growth, SC medium PMID:20949076
- ISN1: null, heterozygous diploid, competitive growth, SLAD medium PMID:20949076; null, heterozygous diploid, competitive growth, SC medium PMID:20949076; null, heterozygous diploid, competitive growth, YPD medium PMID:20949076; 1 more
- PMT6: null, heterozygous diploid, competitive growth, SLAD medium PMID:20949076; null, heterozygous diploid, competitive growth, YPD medium PMID:20949076
- DLD2: null, heterozygous diploid, competitive growth, YNB medium PMID:20949076
- TPD3: null, heterozygous diploid, competitive growth, YNB medium PMID:20949076
- CAALFM_C500400CA: null, heterozygous diploid, competitive growth, YNB medium PMID:20949076; null, heterozygous diploid, competitive growth, SC medium PMID:20949076; null, heterozygous diploid, competitive growth, YPD medium PMID:20949076
- VPS20: null, heterozygous diploid, competitive growth, YPD medium PMID:20949076
- TIF34: null, heterozygous diploid, competitive growth, SLAD medium PMID:20949076; null, heterozygous diploid, competitive growth, SC medium PMID:20949076; null, heterozygous diploid, competitive growth, YPD medium PMID:20949076
- IML2: null, heterozygous diploid, competitive growth, SC medium PMID:20949076
- C5_02870C_A: null, heterozygous diploid, competitive growth, YNB medium PMID:20949076
- TUB4: null, heterozygous diploid, competitive growth, YPD medium PMID:20949076
- POL2: null, heterozygous diploid, competitive growth, SLAD medium PMID:20949076; null, heterozygous diploid, competitive growth, YNB medium PMID:20949076; null, heterozygous diploid, competitive growth, SC medium PMID:20949076; 1 more
- KGD2: null, heterozygous diploid, competitive growth, YPD medium PMID:20949076
- ATP1: null, heterozygous diploid, competitive growth, SC medium PMID:20949076
- AOX2: null, heterozygous diploid, competitive growth, YPD medium PMID:20949076
- CAALFM_CR02460WA: null, heterozygous diploid, competitive growth, YPD medium PMID:20949076
- NAD4: null, heterozygous diploid, competitive growth, SLAD medium PMID:20949076
- TIF33: null, heterozygous diploid, competitive growth, YNB medium PMID:20949076; null, heterozygous diploid, competitive growth, SC medium PMID:20949076; null, heterozygous diploid, competitive growth, YPD medium PMID:20949076
- C5_01330W_A: null, heterozygous diploid, competitive growth, SLAD medium PMID:20949076
- CAALFM_C208380CA: null, heterozygous diploid, competitive growth, YPD medium PMID:20949076
- SRB8: null, heterozygous diploid, competitive growth, YNB medium PMID:20949076; null, heterozygous diploid, competitive growth, SC medium PMID:20949076; null, heterozygous diploid, competitive growth, YPD medium PMID:20949076; 1 more
- VPS24: null, heterozygous diploid, competitive growth, SLAD medium PMID:20949076
- CAALFM_C602350CA: null, heterozygous diploid, competitive growth, YNB medium PMID:20949076
- CAALFM_C301640CA: null, heterozygous diploid, competitive growth, SLAD medium PMID:20949076
- NAD5: null, heterozygous diploid, competitive growth, YPD medium PMID:20949076
- SSN6: null, heterozygous diploid, competitive growth, YPD medium PMID:20949076
- CAALFM_C405250WA: null, heterozygous diploid, competitive growth, SC medium PMID:20949076
- CAALFM_C305160CA: null, heterozygous diploid, competitive growth, SLAD medium PMID:20949076
- TEM1: null, heterozygous diploid, competitive growth, SLAD medium PMID:20949076; null, heterozygous diploid, competitive growth, YNB medium PMID:20949076; null, heterozygous diploid, competitive growth, SC medium PMID:20949076
- HHO1: null, heterozygous diploid, competitive growth, SLAD medium PMID:20949076
- BDF1 (chromatin-binding protein): null, heterozygous diploid, competitive growth, YPD medium PMID:20949076
- RPS10: null, heterozygous diploid, competitive growth, SLAD medium PMID:20949076; null, heterozygous diploid, competitive growth, YNB medium PMID:20949076; null, heterozygous diploid, competitive growth, SC medium PMID:20949076; 1 more
- PUT4: null, heterozygous diploid, competitive growth, SLAD medium PMID:20949076
- SUA71: null, heterozygous diploid, competitive growth, YPD medium PMID:20949076
- CAALFM_C603110CA: null, heterozygous diploid, competitive growth, SLAD medium PMID:20949076
- NUO3: null, heterozygous diploid, competitive growth, SC medium PMID:20949076
- AXL2: null, heterozygous diploid, competitive growth, YPD medium PMID:20949076; null, heterozygous diploid, competitive growth, SC medium PMID:20949076
- PET111: null, heterozygous diploid, competitive growth, SLAD medium PMID:20949076; null, heterozygous diploid, competitive growth, YPD medium PMID:20949076; null, heterozygous diploid, competitive growth, YNB medium PMID:20949076
- C4_02820W_A: null, heterozygous diploid, competitive growth, SC medium PMID:20949076; null, heterozygous diploid, competitive growth, YNB medium PMID:20949076; null, heterozygous diploid, competitive growth, SLAD medium PMID:20949076
- RIB5: null, heterozygous diploid, competitive growth, YPD medium PMID:20949076
- RVB1: null, heterozygous diploid, competitive growth, SLAD medium PMID:20949076; null, heterozygous diploid, competitive growth, YPD medium PMID:20949076
- AOX1: null, heterozygous diploid, competitive growth, YPD medium PMID:20949076; null, heterozygous diploid, competitive growth, SLAD medium PMID:20949076
- CAALFM_C206800CA: null, heterozygous diploid, competitive growth, YPD medium PMID:20949076
- ARG2: null, heterozygous diploid, competitive growth, SC medium PMID:20949076
- RIB3: null, heterozygous diploid, classical genetics, for riboflavin production PMID:39404356
- CAALFM_C600980CA: null, heterozygous diploid, competitive growth, YPD medium PMID:20949076
- SOD3: null, heterozygous diploid, competitive growth, YNB medium PMID:20949076; null, heterozygous diploid, competitive growth, SLAD medium PMID:20949076; null, heterozygous diploid, competitive growth, SC medium PMID:20949076; 1 more
- BET2: null, heterozygous diploid, competitive growth, SLAD medium PMID:20949076
- CAALFM_C109070WA: null, heterozygous diploid, competitive growth, YPD medium PMID:20949076
- CAALFM_C403200CA: null, heterozygous diploid, competitive growth, SLAD medium PMID:20949076
- CAALFM_C112630CA: null, heterozygous diploid, competitive growth, SLAD medium PMID:20949076; null, heterozygous diploid, competitive growth, SC medium PMID:20949076; null, heterozygous diploid, competitive growth, YPD medium PMID:20949076
- SIM1: null, heterozygous diploid, competitive growth, SLAD medium PMID:20949076
- CAALFM_C200490WA: null, heterozygous diploid, competitive growth, YNB medium PMID:20949076; null, heterozygous diploid, competitive growth, YPD medium PMID:20949076; null, heterozygous diploid, competitive growth, SC medium PMID:20949076
- CAALFM_CR07120CA: null, heterozygous diploid, competitive growth, YNB medium PMID:20949076; null, heterozygous diploid, competitive growth, SLAD medium PMID:20949076
- TAF14: null, heterozygous diploid, competitive growth, SC medium PMID:20949076
- POS5: null, heterozygous diploid, competitive growth, SLAD medium PMID:20949076; null, heterozygous diploid, competitive growth, YPD medium PMID:20949076; null, heterozygous diploid, competitive growth, SC medium PMID:20949076
- DOG1: null, heterozygous diploid, competitive growth, SC medium PMID:20949076; null, heterozygous diploid, competitive growth, YPD medium PMID:20949076
- CAALFM_C702530CA: null, heterozygous diploid, competitive growth, SC medium PMID:20949076
- CAALFM_CR09070CA: null, heterozygous diploid, competitive growth, SLAD medium PMID:20949076
- NIP100: null, heterozygous diploid, competitive growth, SLAD medium PMID:20949076
- CAALFM_C601980CA: null, heterozygous diploid, competitive growth, YNB medium PMID:20949076
- CAALFM_CR10510WA: null, heterozygous diploid, competitive growth, SC medium PMID:20949076; null, heterozygous diploid, competitive growth, YPD medium PMID:20949076
- ZCF9: null, heterozygous diploid, competitive growth, YNB medium PMID:20949076; null, heterozygous diploid, competitive growth, SLAD medium PMID:20949076; null, heterozygous diploid, competitive growth, YPD medium PMID:20949076
- CAALFM_C204100WA: null, heterozygous diploid, competitive growth, SC medium PMID:20949076; null, heterozygous diploid, competitive growth, YNB medium PMID:20949076
- CAALFM_C203020CA: null, heterozygous diploid, competitive growth, YNB medium PMID:20949076
- CAALFM_C209510CA: null, heterozygous diploid, competitive growth, YPD medium PMID:20949076
- CAALFM_CR07760WA: null, heterozygous diploid, competitive growth, YNB medium PMID:20949076
- DAL5: null, heterozygous diploid, competitive growth, YPD medium PMID:20949076; null, heterozygous diploid, competitive growth, SLAD medium PMID:20949076
- CAALFM_C204620WA: null, heterozygous diploid, competitive growth, SLAD medium PMID:20949076
- COX2: null, heterozygous diploid, competitive growth, YPD medium PMID:20949076
- ACB1: null, heterozygous diploid, competitive growth, SLAD medium PMID:20949076; null, heterozygous diploid, competitive growth, YPD medium PMID:20949076
- TBF1: null, heterozygous diploid, competitive growth, SLAD medium PMID:20949076
- FEN12: null, heterozygous diploid, competitive growth, SC medium PMID:20949076; null, heterozygous diploid, competitive growth, SLAD medium PMID:20949076
- IRO1: null, heterozygous diploid, competitive growth, SC medium PMID:20949076; null, heterozygous diploid, competitive growth, YPD medium PMID:20949076; null, heterozygous diploid, competitive growth, SLAD medium PMID:20949076
- TRP2: null, heterozygous diploid, competitive growth, SLAD medium PMID:20949076
- CAALFM_C703620CA: null, heterozygous diploid, competitive growth, YPD medium PMID:20949076
- CAALFM_C600210WA: null, heterozygous diploid, competitive growth, YPD medium PMID:20949076; null, heterozygous diploid, competitive growth, SC medium PMID:20949076; null, heterozygous diploid, competitive growth, SLAD medium PMID:20949076; 1 more
- MNN13: null, heterozygous diploid, competitive growth, YPD medium PMID:20949076; null, heterozygous diploid, competitive growth, SC medium PMID:20949076
- SEF1: null, heterozygous diploid, competitive growth, SLAD medium PMID:20949076
- TRR1: null, heterozygous diploid, competitive growth, SC medium PMID:20949076; null, heterozygous diploid, competitive growth, YPD medium PMID:20949076; null, heterozygous diploid, competitive growth, SLAD medium PMID:20949076
- CAALFM_C302290WA: null, heterozygous diploid, competitive growth, SLAD medium PMID:20949076
- CAALFM_CR02440WA: null, heterozygous diploid, competitive growth, YPD medium PMID:20949076
- MYO2: null, heterozygous diploid, competitive growth, YNB medium PMID:20949076; null, heterozygous diploid, competitive growth, SLAD medium PMID:20949076; null, heterozygous diploid, competitive growth, YPD medium PMID:20949076
- CAALFM_C403320WA: null, heterozygous diploid, competitive growth, SC medium PMID:20949076
- FAL1: null, heterozygous diploid, competitive growth, YNB medium PMID:20949076; null, heterozygous diploid, competitive growth, SLAD medium PMID:20949076
- CAALFM_C304620CA: null, heterozygous diploid, competitive growth, YNB medium PMID:20949076
- MCA1: null, heterozygous diploid, competitive growth, SLAD medium PMID:20949076; null, heterozygous diploid, competitive growth, SC medium PMID:20949076; null, heterozygous diploid, competitive growth, YPD medium PMID:20949076
- NAT4 (Nat4p): null, heterozygous diploid, competitive growth, YPD medium PMID:20949076
- CAALFM_C702420CA: null, heterozygous diploid, competitive growth, YPD medium PMID:20949076
- DPH5: null, heterozygous diploid, competitive growth, YNB medium PMID:20949076; null, heterozygous diploid, competitive growth, SLAD medium PMID:20949076; null, heterozygous diploid, competitive growth, YPD medium PMID:20949076; 1 more
- CAALFM_C109820CA: null, heterozygous diploid, competitive growth, SLAD medium PMID:20949076; null, heterozygous diploid, competitive growth, YNB medium PMID:20949076
- CAALFM_CR00470WA: null, heterozygous diploid, competitive growth, SLAD medium PMID:20949076
- LKH1: null, heterozygous diploid, competitive growth, SLAD medium PMID:20949076; null, heterozygous diploid, competitive growth, YPD medium PMID:20949076; null, heterozygous diploid, competitive growth, YNB medium PMID:20949076
- RPN1: null, heterozygous diploid, competitive growth, SLAD medium PMID:20949076; null, heterozygous diploid, competitive growth, YPD medium PMID:20949076
- MUP1: null, heterozygous diploid, competitive growth, YNB medium PMID:20949076; null, heterozygous diploid, competitive growth, SLAD medium PMID:20949076; null, heterozygous diploid, competitive growth, YPD medium PMID:20949076
- CAALFM_C208720WA: null, heterozygous diploid, competitive growth, SLAD medium PMID:20949076
- CAALFM_C209800CA: null, heterozygous diploid, competitive growth, SLAD medium PMID:20949076; null, heterozygous diploid, competitive growth, YPD medium PMID:20949076
- CAALFM_CR05450CA: null, heterozygous diploid, competitive growth, YPD medium PMID:20949076
- CAALFM_C202960CA: null, heterozygous diploid, competitive growth, YNB medium PMID:20949076
- RPS18 (40S ribosomal protein uS13): null, heterozygous diploid, competitive growth, YNB medium PMID:20949076; null, heterozygous diploid, competitive growth, SLAD medium PMID:20949076
- ERV25: null, heterozygous diploid, competitive growth, SLAD medium PMID:20949076; null, heterozygous diploid, competitive growth, YPD medium PMID:20949076; null, heterozygous diploid, competitive growth, YNB medium PMID:20949076
- MEU1: null, heterozygous diploid, competitive growth, SLAD medium PMID:20949076
- CAALFM_C704210CA: null, heterozygous diploid, competitive growth, YPD medium PMID:20949076
- CAALFM_C106630WA: null, heterozygous diploid, competitive growth, SLAD medium PMID:20949076; null, heterozygous diploid, competitive growth, SC medium PMID:20949076; null, heterozygous diploid, competitive growth, YNB medium PMID:20949076
- SAP30: null, heterozygous diploid, competitive growth, YNB medium PMID:20949076
- CAALFM_CR03080CA: null, heterozygous diploid, competitive growth, YNB medium PMID:20949076; null, heterozygous diploid, competitive growth, SC medium PMID:20949076; null, heterozygous diploid, competitive growth, YPD medium PMID:20949076; 1 more
- NOP10: null, heterozygous diploid, competitive growth, YPD medium PMID:20949076; null, heterozygous diploid, competitive growth, SC medium PMID:20949076
- COI1: null, heterozygous diploid, competitive growth, YNB medium PMID:20949076
- C5_01790C_A: null, heterozygous diploid, competitive growth, SC medium PMID:20949076
- ATP2: null, heterozygous diploid, competitive growth, SC medium PMID:20949076; null, heterozygous diploid, competitive growth, SLAD medium PMID:20949076
- MRPL4: null, heterozygous diploid, competitive growth, SC medium PMID:20949076
- RPL10: null, heterozygous diploid, competitive growth, SC medium PMID:20949076; null, heterozygous diploid, competitive growth, YPD medium PMID:20949076; null, heterozygous diploid, competitive growth, SLAD medium PMID:20949076
- YML6: null, heterozygous diploid, competitive growth, SC medium PMID:20949076
- FAA21: null, heterozygous diploid, competitive growth, YPD medium PMID:20949076; null, heterozygous diploid, competitive growth, YNB medium PMID:20949076; null, heterozygous diploid, competitive growth, SC medium PMID:20949076
- VPS15: null, heterozygous diploid, competitive growth, YNB medium PMID:20949076
- CAALFM_CR10390WA: null, heterozygous diploid, competitive growth, YNB medium PMID:20949076; null, heterozygous diploid, competitive growth, SC medium PMID:20949076; null, heterozygous diploid, competitive growth, YPD medium PMID:20949076
- CAALFM_CR08130WA: null, heterozygous diploid, competitive growth, SLAD medium PMID:20949076
- VPS9: null, heterozygous diploid, competitive growth, SLAD medium PMID:20949076
- RXT3: null, heterozygous diploid, competitive growth, SC medium PMID:20949076; null, heterozygous diploid, competitive growth, SLAD medium PMID:20949076; null, heterozygous diploid, competitive growth, YPD medium PMID:20949076
- SIZ1: null, heterozygous diploid, competitive growth, YNB medium PMID:20949076
- CAALFM_C113250WA: null, heterozygous diploid, competitive growth, YNB medium PMID:20949076
- C4_03080W_A: null, heterozygous diploid, competitive growth, YNB medium PMID:20949076
- OSH3: null, heterozygous diploid, competitive growth, YNB medium PMID:20949076; null, heterozygous diploid, competitive growth, SC medium PMID:20949076; null, heterozygous diploid, competitive growth, SLAD medium PMID:20949076
- UPC2: null, heterozygous diploid, competitive growth, SLAD medium PMID:20949076
- CAALFM_C106360WA: null, heterozygous diploid, competitive growth, YPD medium PMID:20949076
- SEC27: null, heterozygous diploid, competitive growth, SLAD medium PMID:20949076
- CAALFM_CR08650CA: null, heterozygous diploid, competitive growth, SC medium PMID:20949076; null, heterozygous diploid, competitive growth, YNB medium PMID:20949076; null, heterozygous diploid, competitive growth, SLAD medium PMID:20949076
- UBA1: null, heterozygous diploid, competitive growth, SC medium PMID:20949076

Phenotype: haploinsufficient
The heterozygous diploid displays a decreased growth rate relative to a diploid that is homozygous wild type at that locus.
Identifier: APO:0000152
Parent terms: is a fitness
